Organism: Arabidopsis thaliana
Source: Plant Cistrome DAP-seq (O'Malley et al. 2016) (part 1 of 2)
Assay: DAP-seq on native, methylated leaf genomic DNA
Peaks: 15677
Target rule: peak summit from 1,000 bp upstream to 200 bp downstream of the gene start

Genes with a peak near their start (5720):
AT1G73750, CASP1, AT3G13175, AT5G37130, AT1G28100, AT5G07340, AT1G72160, AT1G68820, NAC003, RBL3, LBD9, MHX, AT5G20890, AT5G15870, AT2G27360, SPL7, AT2G44210, AT5G17847, AT3G19880, CIL, AT5G14790, AT1G12500, WRKY26, HAM2, PSB29,
AT2G36710, AT1G78010, AT4G18300, FRS9, RHON1, AT3G05980, SNOR37-2, AT2G43240, AT1G33680, AT5G27400, AT5G67630, CNGC15, GSL12, AT2G38630, VTE5, TIC55-II, SPL1, AT5G41590, AT5G19700, AT1G58170, AT1G70360, AT2G31220, AT1G18486, ALG3, AT1G08710,
COP13, SCP2, MKK7, AT1G17520, AT1G27150, AT2G22530, AT3G17710, POLA3, AT4G21902, AT3G22510, AT5G65660, AT2G42310, AT5G17040, AT3G02120, AT1G02890, AT2G36571, ENGase85B, ELO3, AT2G26050, MC8, PDCB4, AT2G24550, AT5G63690, DRT102, AT1G78060,
AT1G27880, AT5G53270, TIM23-1, PRF3, AT5G55855, AT5G61140, AT2G39530, NAP7, AT4G20840, AT3G27420, AT5G11425, AT1G73530, OFP13, ROL5, AT1G72090, NBP35, AT3G59890, AT1G23180, AT3G07115, AT1G25320, ABO5, FIO1, PCFS4, PUB43, AT1G02550,
TEM1, AT3G22070, EMB1865, TOM3, AT1G53340, CYCP1;1, AT3G26580, AT1G35430, AT5G19570, AT4G03610, AT5G65340, EXP3, STRS2, AT5G15880, GSTU23, AT5G19840, DEG12, LFR, AT1G07840, RHA3A, AUF1, AT4G22490, AT1G80640, HFR1, THH1,
GPAT8, AT3G07860, RKP, FH19, AT2G21700, MIR172b, AT4G09649, WRKY48, AT5G09995, AT1G15900, QUL1, PORB, AT3G13335, AT2G02060, FAR1, AT3G14870, SKIP16, AT3G55590, AT3G28140, AT3G26540, AT4G10950, AT4G21920, HTA12, AT5G04670, EIR1,
PPCK2, AT5G22620, AT4G15830, NDF5, CWLP, AT5G64480, AT5G23250, AT2G03380, AT4G29250, MIR868, AT2G17140, AT3G57910, AT2G25250, ERL2, NAR1, AT5G42320, MUB5, ARL1, AT2G26135, AT1G59970, AT2G47610, AT1G18280, UGT89B1, FLA13, AT2G24683,
KNAT5, STH, AT1G50190, WRKY59, CUE1, MT2A, AT1G33415, RALF23, WCRKC1, NTMC2T5.2, LTPG1, AT4G12731, EMB175, AT5G12100, AT4G00750, RCD1, AT5G57310, PLA-I{beta]2, AT3G17152, AT5G15910, AT5G11970, SMP1, AT4G24231, AT4G24805, OXA1,
AT5G22840, AT2G32170, AT1G21440, TIM13, LSP1, LRS1, EXPA18, AT5G25960, AT1G79300, HCF136, TCP17, CLH1, AT5G24650, VPS20.2, TPPI, CYP71B37, QUA3, AT1G48560, AT2G20780, AT2G17845, AT1G29250, AT1G05080, AT2G32415, XT2, NIMIN-2,
LOH1, AT3G53600, AT5G52840, AT4G29390, NFU4, AT3G60897, LCR76, AT5G58530, AT5G06440, AT1G22410, AT4G16270, AT4G17860, AT2G03250, AT2G28450, HPR3, TCP11, AT1G02405, COR15B, AT3G24518, AT4G22580, SDH7, PAE2, AT1G72110, AT4G22530, UNE2,
AT1G06120, AT3G26115, EXPA12, AT2G45780, AT2G41178, BZO1, SAMC1, AT4G33380, AT5G43620, AT3G61080, AT1G06923, AT5G35960, AT4G23030, AT2G33400, AT4G39240, AT3G51510, AT1G73940, AT1G60730, BARD1, AT1G25682, AT3G50380, AT5G51360, XW6, APK4, AT1G56612,
AT3G29240, AT3G63400, AT3G57570, AT1G09870, AT1G06380, AT2G41710, CHR1, AT1G69470, TLP11, AT1G22065, AT5G35100, ARR6, COPT4, MTACP-1, AT1G13370, AT1G31790, AT3G43250, AT5G63380, AT1G53935, AT2G35920, PUP14, PUB24, PLA2-BETA, AT5G18360, AT3G60760,
SBPASE, AT2G16592, AT2G46630, AT1G01448, AT4G32530, AT2G47830, AT5G38212, AT1G15590, GR1, AT1G71740, ATECP31, BAG5, AtS40-3, AT4G30780, AT1G34340, AT5G63180, AT3G60960, AT3G18250, PAP9, AT3G29330, AT5G10350, GATL3, AT1G52270, AT1G58122, AT1G20280,
B160, DEAR3, AT3G49645, AT3G53990, AT1G78840, AT3G15251, AT3G25880, GTE6, NRPA1, CSD2, AT2G44660, GPAT6, AT1G14680, SEC15A, AT1G77680, AT5G51280, AT1G22270, AT3G54630, AT3G59830, AT1G49280, AT3G25716, AT4G39520, IMPA-2, AT3G20720, AT1G30350,
AT3G19990, AT1G20290, AT2G39240, AT5G06750, AT1G59960, AT5G61050, CYP96A4, AT3G41979, ELC, PYL11, PGGT-I, ADT1, AT2G43150, BIN4, CDKB1;2, ABCB16, AT3G55570, AT1G53210, AT1G60750, CYP86A8, AAE3, AT1G61770, ADR1-L2, JAX1, TMN7,
AT5G09560, SMO1-2, SK13, AKN2, AT1G49390, AGL65, XND1, AT2G42450, SRO5, AT3G01850, AT4G29400, TTG2, OMR1, AT1G20070, UMAMIT9, AT1G29790, AT3G21460, AT1G79660, AT3G24600, GTB1, ERF71, PMAT2, AT5G62840, AT4G36680, AT2G27680,
EMB2795, NKS1, SCO3, AT4G08555, MEE48, AT3G06040, ABCC7, AT4G38120, AT1G55625, AT2G17940, AT2G35208, UCH1, SRPK4, AT3G23760, AT1G76965, AT5G35930, PAD2, AT1G70150, AT5G37170, AT5G24990, ACA8, AT5G38670, AT2G33847, AT1G24420, AT1G12870,
AT5G05190, AT3G15280, ERD10, CDPK6, PYRD, SIP4, AT3G45740, AT3G28321, AT2G21385, AT4G23930, AT2G33850, AT5G14590, ACO1, BEH3, AT3G13910, MBD8, AGP20, AT5G19290, AT2G05830, AT5G43410, AT1G18560, AT3G24710, SCAMP5, AT4G26005, GSL1,
AT5G63480, AT2G30150, ROD1, AT5G56050, MTN1, AT5G60680, AT1G55030, AT4G13400, ORP1A, AT5G49525, AT5G39535, AT3G01325, PIP1A, EDA9, ATSTE14B, AT3G56270, HVA22A, CXE20, AT5G60460, BAS, AT4G26860, AT5G35698, SIGF, AT2G42290, AT4G17718,
CRF8, AT4G38650, AT1G49250, THA2, AT1G44780, AT3G01810, AT3G56510, AT3G23171, AT4G33500, AT3G06545, AT1G78990, AT1G28685, GAPCP-2, AT1G52100, YLS8, GMII, AT2G46490, AT5G40250, AT3G60450, AT5G64670, AT1G71180, AT1G04778, DL1D, AT2G17280, AT3G01430,
AT5G25070, AT4G35030, CRK24, AT5G18140, AT4G03295, AT2G41870, AT3G18310, SUC9, AT3G55140, AT1G71410, AAE12, MIND, MYB3R-5, AT5G20700, AT3G16712, AT3G11591, AT3G22620, AT4G36840, AT3G05620, AT2G17670, AT5G67020, ATMAP4K ALPHA1, AT1G06000, MIR835, CNX5,
AT2G04280, AT1G53640, AT4G11870, AT3G52480, AMT1;3, AKRP, AT1G33250, PERK15, PP2-B1, AT2G47115, AT4G21520, WRKY4, AT3G18570, AT2G21300, AT5G10920, OTP51, HVA22C, AT1G16020, SIP1, AT1G10585, AT2G33420, AKR4C10, AT1G67856, AT3G46540, CDPK1,
AT5G37070, AT1G17670, CAT4, AT3G62620, AT3G59540, AT1G08760, AT5G60700, XRN3, AT1G05860, AT3G16350, GAUT3, CYP76C2, AT1G30475, AT2G37020, BIOF, ATXR6, AT3G50751, BS14A, AT1G50270, SUS2, GAUT13, AT2G38420, AT3G12870, AT3G17150, AT1G06020,
PETE1, AGL58, AT2G36580, PRX52, UTR1, AT3G28216, AT2G34910, AT2G43440, AT2G45670, OFP12, AT1G30730, AT4G20220, AT4G39170, COR413IM1, AT3G55573, AT1G73875, AT3G48880, AT3G15180, AT5G11770, MTM2, AT3G24860, AT1G56540, AT4G10750, AT1G69790, AT1G77260,
AT5G16890, ORP1C, CLH2, AGP23, AT5G43120, SARA1A, AT1G03687, AT1G55040, AT1G10980, AT5G53588, AT2G35945, AT2G41550, AT1G74330, LAX3, AT3G05400, EMB1923, UBC17, AT3G15395, AT3G01490, AT3G02430, PEP, AT1G16489, DMR6, AT3G46730, AT3G58110,
AT2G44640, AAR3, AT5G26330, AT1G03350, AT5G02220, AT3G25150, AT2G39650, PDC2, AT4G08455, UPL6, AT5G01595, AT5G02890, AT1G11380, XRCC2, AMR1, ZIP3, AT2G34290, NUDX1, AT1G55630, NAP57, AT5G47300, AT1G77405, AT3G18620, AT3G07450, MYB80,
THM1, AT1G16480, Cpn60alpha2, AT5G14210, AT5G67455, AT3G48450, RPS28, AT1G50510, ELF7, AT2G47550, GPDHC1, MEE44, AT4G38090, SP1L2, AT1G51840, DL1B, AT5G23520, AT3G59300, POP4, NF-YB11, AT5G12470, PEX6, AT4G29440, GPP1, AT4G25386,
AT2G25625, CGL1, CHR5, AT1G21528, AT1G04200, MES6, AT3G49370, AT5G54531, AT5G18730, AT3G27220, ATS, AT5G47590, CLPC1, AT3G45420, LYK4, CYP96A5, AT3G05550, AT1G17147, AT1G62880, PWP2, AT3G04890, AT5G23950, AT5G33280, AT3G20390, SOX,
WOX7, AT1G19025, AT3G06320, AtPOT1a, FUT8, CHX25, EULS3, AT1G72120, AT1G59660, AT3G04920, EXPA21, TRM5, AT1G22720, AT2G04080, AT1G56020, AT2G15580, AT5G17540, AT5G51500, ENODL1, AT4G16190, AAE14, AT3G61827, IAA5, AT3G47840, AT4G33467,
CSN5B, YUC1, PP2A-1, AT2G01422, DPMS1, AT2G03490, APO1, AT3G02740, RECA1, SAUR26, TRM82, FPF1, AT5G01790, EXT12, AT1G32290, AT3G53670, AT1G18070, SR34b, AT5G49138, AT2G20830, TBL23, STOMAGEN, AT5G58520, AT5G02450, AT4G24160,
SMAP1, ASIL2, CDI, PRA8, AT2G35040, AT1G02270, CYP81F2, TBL2, CYCA3;1, TRX z, MSS1, IMD2, HHP1, ATK2, AT2G43930, AAPT1, AT5G14690, ARF19, AT2G15270, AT5G18420, AT2G32360, NTF2B, SPPL5, AT5G15280, AT3G51660,
PUB45, AT1G32470, emb1644, AT2G38690, AT3G04350, AT1G18910, FDM1, AT4G14500, NIA1, AT4G29580, AT1G04430, WRKY22, AT2G39020, FDM3, AT4G30970, BSK4, SE, AT3G04780, PGP10, NAGK, SHH2, AT3G21215, AT2G30300, NF-YA10, AT2G02023,
MSR2, AT4G36750, GSTU20, MSH7, TCP8, AT3G06160, AT2G36295, AT4G32700, PFD3, AT3G61560, AT3G29075, LSU2, PAO5, PSAE-2, AT3G18210, EXPB1, PELPK2, AT1G08410, AT4G15840, AIRP1, AT1G16840, AT2G17930, AT3G44430, AT5G40690, NDA2,
ABCG19, APL, AT5G15740, AT4G13070, PIL6, AT3G05940, AT3G61755, LEW3, AT4G35025, GH3.1, AT5G07420, PPT2, AT2G25697, AT5G55400, EXLA3, AT1G51410, NIC3, AT3G09585, WHY3, BGLU3, AT4G18530, AT5G47380, AT5G24500, RD2, AT5G10910,
CDKC2, NOA1, AT1G54700, AT1G04770, AT1G65230, RGP5, CKX7, AT2G29679, AT5G53770, AT3G17430, AT1G11770, CDT1, AT2G34224, BETA-VPE, AT5G58450, DELTA-TIP, AT1G11125, sks5, AT3G48237, EME1A, ARLA1C, RHS6, AT5G35510, LPP2, SHW1,
AT5G18430, AT2G24945, WIH1, AT3G03880, AT3G54360, AT2G31410, AT1G64450, FACE2, PTAC13, RTNLB13, PFK2, AT5G17670, CHX18, MYC3, BGLU1, AT3G52765, BRU6, AT5G47690, NRT2:1, AT3G53640, AT2G05752, AT1G48980, RLP38, AT5G17460, NAC089,
ABCB15, TLP2, MGT2, AT5G49530, AT3G58280, AT1G67620, CBL2, AT3G12350, AT5G65685, MIR156b, SYN1, AT5G49920, NHX6, AT2G23120, AT3G44755, AT5G61880, AT4G37280, AT4G22350, AT4G17480, AT5G02815, AT1G25300, AT5G18220, MIR166d, AT1G03270, EHD1,
TOC159, AT1G80580, AT4G12240, GRF8, AT3G09310, AT4G23420, ABCI21, AT1G78280, AT5G15300, AT1G13610, SHN2, AT1G71850, AT3G17340, AT3G47341, AT3G57980, eIFiso4G1, AT4G25580, AT1G64142, HPY2, BOR5, CAT5, AT1G01930, SK5, AT1G20580, AT4G18520,
CRK32, AT4G25550, GAMMA-VPE, MORF6, NDL3, AT5G54970, AT3G50140, BPM4, AT1G04930, NF-YC6, AT1G31150, HB26, ATP3, CPB, AT3G27870, EMF1, AT4G11040, AT5G05710, AT5G58020, LBA1, AT2G41130, ESP1, AT2G46290, AT4G01130, ATG18C,
AT3G09190, AT3G08930, NAC058, HRD, AT1G56180, AT1G08530, AT1G62422, GRP5, AT5G16460, SDH4, AT4G40050, AT3G06170, URO, AT1G20823, AT3G44610, GDPD4, AT1G28281, AT3G52285, AT1G76050, AT5G14720, CCR1, AT5G55360, GS1, AT1G76440, AT3G52030,
LSM3B, MPK19, AT2G30680, AKR4C11, AT5G47290, AT5G43420, LOX3, GalAK, AT5G16100, IDH-V, AT3G22600, AT1G76620, AT5G41850, EHB1, SDG14, GNL2, AT1G19980, AT1G69460, AT3G61420, UGT78D3, CAM3, NS1, PAC, COS1, FOLT1,
AT3G17712, AT2G41475, AT3G61010, AT2G28720, TEX1, AT2G33051, AT5G27980, AT2G44940, AT3G49725, SHV2, AT5G42635, AMSH1, AT1G24620, AT3G54804, AT4G27840, MEE27, RAP2.9, AT1G48210, ROXY1, PH1, TAF12, AT1G77840, TOC64-V, BSK7, AT1G55152,
OPR1, PYL5, CYP97A3, ABCI11, AT5G64450, AT5G24460, PERK7, LBD11, GDU4, AT2G15440, AT3G16850, AT1G54520, AT2G27310, AT1G15772, NIG1, SCRL23, AT3G17140, CRK26, AT3G03160, SYP31, AT1G51380, AT1G01440, HO4, AKR2, AT3G22980,
GSTF10, DOF4.7, AT4G27790, AT2G35080, AT1G48200, IAA7, AT3G01202, AT4G30040, KIWI, AT1G49032, AT1G79030, REV3, AT5G14230, AT1G06210, AT1G74840, ARF1, AT2G16240, AT1G18210, RLK902, AGY1, AT5G55580, AT3G11280, ATPUP13, AT3G01450, AT3G52072,
AT3G48240, AT2G06000, AT2G37195, AGL30, AT1G73050, AT2G23840, AT4G37380, XXT5, AT3G05170, AT5G36160, AT2G01740, AT5G42070, AT2G19460, IAA15, AT3G55430, SCL8, AT4G13840, LACS6, AT3G63340, PGR3, EER5, EDA3, DGK7, AT1G24610, GDPD5,
AT4G34090, SSI2, CYP718, UPL2, AT5G65480, CYP94B2, AT1G74545, BIN2, AT1G18265, SS1, PIN1, TRX5, AtIPCS3, AT3G50682, AT2G34300, CEL5, FLN1, SPA3, PHT1;7, AT3G17350, CYP98A3, MAA3, AT1G26590, AT1G47920, AT5G23920,
AUG2, MSR1, EMB3131, AT5G18700, LTI78, AT1G77350, AT2G40130, AT3G03100, PRP40C, PERK6, AT1G61590, AT2G25430, AT4G29630, AT3G51390, VHP2;2, LCR9, ATGRIP, CYP77B1, AT4G25719, AT1G45248, AT4G11440, AT2G24230, AT4G30975, AT2G14846, AT4G24170,
AT1G70650, AT5G67640, UBC4, APG10, AT4G33985, CYTC-2, AT5G04710, CER7, HMGA, PSAH-1, AT4G39560, AT1G24160, AT5G14360, SYP125, AT3G07620, AT1G27990, LON1, DSPTP1, NAC069, BTI3, SEF, AT5G19480, AT1G72860, AT4G18422, AT2G45820,
AT4G38215, AT4G15020, AT1G62978, AT4G31420, AT3G61320, AT5G19025, AT2G44060, AT3G52105, AT1G07310, AT3G26510, AT1G24050, VTC5, AT1G79150, AT3G56830, AT4G29530, AT2G38152, AT5G62580, MED9, RSZ22, HSF1, AT4G24090, AT2G47710, CYP81D4, SIG2, AT5G02021,
AT2G46200, AT3G54400, LCR72, STY8, AT4G14280, AT5G67010, AT1G80230, AT5G24170, TBL24, AT2G44040, SAUR27, ATSMC2, AT5G39600, CARAB-AK-LYS, AT3G61770, AT1G71940, EXPB3, AT5G24080, AT3G03370, AT1G18382, JMJ14, AT2G41342, AT4G22165, AT3G52620, AT5G02650,
AT1G10720, PERK11, AT5G10710, MTM1, AT1G06137, 3BETAHSD/D2, AT4G20290, AT1G11220, SCC3, AT4G00890, LBD22, AT4G33945, AT1G67365, IBR10, AT1G73850, AT1G19140, TIP2, SYTA, ATS1, AT1G07820, EGY2, AT4G22380, ORG1, FtsHi1, LTO1,
AT4G31340, BLH4, AT4G21926, AT1G65030, BZIP25, ATB BETA, CUL1, AT3G06390, AT2G34370, AT4G13130, HCA2, AT1G09460, GH9A1, CYP71B10, RALFL24, UNE18, ABCB29, AT1G75870, AT2G29520, LAS1, ASN1, AT3G04650, AT2G01023, PLIM2b, AT3G09870,
HK3, AT1G60380, AT5G10700, TAFII21, UDG4, AT5G17850, AT5G66470, AT5G20610, AT5G51380, AT2G19572, MPK12, AT3G07010, AT3G13310, ILP1, LCR75, AT2G32070, AT1G74120, ABCB22, AT4G38670, AT1G20270, AT4G03120, AT3G57900, AT3G60320, SSR16, AT5G43960,
AT4G29070, AT2G25760, AT5G64320, AT4G10140, AT2G36300, AT5G37485, AT3G47540, AT2G35830, AT3G13840, LRR XI-23, GATA20, HDA6, AT1G72500, CNX2, PUX3, AT2G40460, PDE340, AT1G62333, AT1G15970, AT2G20270, ALF4, AT2G33630, DPA4, CRR21, AT2G03360,
AT1G58248, EDA8, AT3G55680, AT3G03270, MIR834, AT3G11500, AT2G34810, XRCC3, AT3G11950, AT4G39590, AT3G06690, OGG1, CYSA, COX17, AT3G02930, TIC21, AT3G18362, SRS3, AT5G27370, AGL75, AT2G04090, PCN, AT2G43890, AT5G23470, AT4G35335,
UBP1A, AT3G50651, TLP1, AT2G42425, AXS2, AOX1A, AT2G07687, AT3G16552, AT4G12890, AT3G60200, RABA1g, AT4G01703, RS2Z32, AT5G58490, HSFB2A, PGL2, AT5G24970, AT5G18525, GASA3, MED22B, SDN2, HAG1, AT1G11540, AT5G15070, AT5G42570,
BAM7, AT4G27530, IAA19, AT5G04910, AT3G55840, CEN2, AT4G31270, AT5G09850, AT5G27870, AT1G01180, AT1G77550, SIP2, AT3G06710, AT4G23730, YUC5, AT1G19530, AT4G26240, AGL94, AT1G02060, AT5G16280, AT2G41120, ATK1, AT2G46580, AT2G40760, AT1G68570,
EMB2421, AT5G20110, AT2G01790, RAD52-2, RBL1, AT5G20580, PUM10, AT1G72800, AT4G01140, AT5G08230, MTHFR2, AHG2, CIPK13, LPA66, TUB1, AT5G09975, AT3G04732, emb1379, AT1G19500, AT1G34315, AT2G01020, ADF6, AT5G63520, AT4G17540, XIP1,
AT3G21900, AT3G10526, AT3G03070, AT2G30560, AT1G10350, TGA3, AT1G73550, AT1G07901, AT5G20600, PAD1, UBP12, AT3G24190, AT3G26590, AT3G26782, AT4G14320, AT2G47780, TIM17-1, CLUB, AT4G38780, SP1L1, SFR2, AT3G06142, AT5G65570, AT3G24200, MFP2,
AT5G13520, SHV3, AT5G17210, CXE12, SK12, AT2G05260, AT5G19420, AT5G07570, AT3G02960, RABA5E, AT3G06895, AT1G62330, AT4G09340, AT3G25030, AT5G55893, EMB3143, RS31, AT1G30260, IQD20, AT3G01820, AT2G38025, AT3G27025, AT3G19370, AT2G38480, AT5G44540,
AT4G17560, AT1G57730, AT3G50925, AT3G22230, PMZ, AT5G13210, AT4G00030, AT4G35750, AT5G05570, JAZ5, DHS1, AT2G40200, AT5G50990, AT5G25585, PHS1, AT1G06470, AT4G28020, MYB46, AGP6, AT2G36650, AT3G21290, CPD, AT3G59850, AT1G80940, AT3G45760,
AT2G21130, AT4G28811, AT1G50910, AT2G36320, AT1G07170, AT1G03022, AT1G63980, AT1G67310, AT3G24530, AT1G12030, AT4G30150, AT5G11090, AT3G02790, AT3G01720, AT3G30841, AT3G61870, GLIP6, AT5G14860, AT3G02250, AT5G65840, MEB1, ECP63, AT1G05740, AT3G44704, CCP3,
AT5G44820, AT1G15850, AT5G66840, AT1G27135, AT2G44340, PYM, AT4G14840, COV1, AT1G18440, AT3G14220, AT5G26260, AT2G37140, AT5G64420, LPP3, AT3G44280, AT2G44730, KT1, AT3G09470, LFY, CXIP2, FBW2, AT5G66053, AT5G08315, AT1G54420, ALKBH2,
TT5, AT5G01970, OVA5, AT2G40233, TCP20, AT2G45161, AT5G13810, NodGS, UMAMIT7, NTMC2T5.1, AT5G65860, AT3G27230, XXT3, AT2G42780, AT2G42320, PAB7, AT1G72130, AT1G09483, AT4G21660, AT5G24430, PRS3, PUP16, AT3G53830, PIRL8, GAUT15,
AT5G24340, AT1G21660, TUB6, Fes1C, AT1G67700, AT5G05550, RKL1, AT5G06700, UPP, AT3G52260, MIR398a, AT2G28130, PAPS3, DHAR1, MYB64, RHD1, AT1G13490, SHS1, KCS11, EMB1789, LARP6a, AT1G28650, HYR1, NF-YB2, CLPS3,
AT4G26540, emb2735, NF-YC7, CYCH;1, AT1G80750, AT5G47570, AT5G47480, AT2G35605, AT5G63170, PRA1.B1, EMB2369, AT5G17150, CDC6, AT5G45700, AT1G75810, AT2G36030, AT1G48660, PYR4, AT3G09860, CRF3, PIPK10, HDT4, AT4G27560, AT2G01580, AT5G65207,
KEA1, AT4G09690, AT3G55350, SDS, AT3G09980, AT1G63830, AT2G42670, AT3G25577, ZAP1, GCN2, AT5G26912, AT2G47890, AT1G02965, AT1G55160, AT1G15230, AT3G57700, AT1G12423, AT4G15475, SECE1, AT3G04525, AT4G02420, AT1G21010, MRH2, HCC2, AT2G35460,
ADT2, CRD1, MIR824, EMB3011, AT4G29690, AT3G04270, ACR9, AT3G50910, RIN3, AT5G25360, AT4G19410, AT3G50370, AT3G41761, AT4G16630, AT5G52540, AT4G33560, AT5G61990, MIR848, AT1G11850, AT4G32000, AT3G19200, DHS2, PRA1.E, RPA2, AT1G20100,
SBP1, GALS1, AT4G32190, AT2G05590, ARSK1, TRM10, At1g78690p, AT5G54855, AT4G40000, AT2G43110, LDL1, Y14, AT4G15770, AT4G18030, AT4G12600, AT4G38140, SMC2, AT5G44680, AT4G15260, FLA8, AT3G44140, bHLH39, AT5G39365, DOF6, VIT1,
PRHA, FU, AT5G38710, AT2G23110, AT3G10810, AT1G60230, AT2G25735, AT1G11550, AT5G51960, AGP18, DBP1, PDF1.2, AT5G01300, AT4G26940, PLP3b, NEK6, AT5G61630, AT1G23220, AT1G14930, AT3G25840, AT3G50850, AT5G61890, CUC1, MAMI, ERG28,
AT4G13720, STP1, AT4G27350, AT5G66755, AT1G04445, GAMMA CAL2, WEB1, AT3G21371, AT4G35820, AT2G28400, AT1G55800, WNK4, AT1G02330, AT1G75370, AT3G19500, AT2G01720, PSAT1, TAF2, AT5G34871, AT1G75090, DEP, ALE2, AT4G22650, TET2, AT4G02555,
AT2G35540, CRT1, MIR156h, PCL1, AT5G59140, FRS2, U60.2F, LARP6c, AT4G10112, AT5G21125, AT4G04680, AT3G15710, AT1G01250, AT4G15940, SLY1, AT5G65100, OPT4, LD, PP2-B11, AT1G21790, AT4G19191, AT4G11745, GEK1, GRF9, AT1G14780,
AT2G33655, SGT1A, AT2G18900, AT2G46170, ABCI20, RNS1, AT1G59550, AT3G26935, AT3G02270, AT3G11130, AT4G19890, AT1G21350, AT3G05110, GAMMA CA1, AT5G59760, AT3G50337, MLO5, PEX12, CAX1, AT1G04684, AGL99, AT3G28700, TET13, AT4G37550, AT3G19680,
AT1G72530, GSL04, TCP9, GILP, STE1, TRFL5, AT4G30760, AT5G04000, AT4G11845, CYP706A1, sks15, AT1G34150, NDP1, AT1G01910, AT1G70640, AT5G63830, AT2G14070, PUB22, RTFL19, LOI1, AT3G57157, RH1, CCD7, AT1G48550, ABCB1,
ATB' GAMMA, CYP76C4, KNAT3, DCP2, PIN4, AT1G64890, AT3G51180, ARI8, SRO1, BGLU9, AT1G05380, AT2G27480, AT5G55840, AT3G59068, AT1G72880, AT4G11190, ABCA8, AT4G36245, AT1G21160, AT5G61865, AT2G25800, AT2G40860, RIC3, AT1G11640, AT2G24060,
AT5G35180, scpl39, AT3G01940, AT5G04520, COR15A, AT5G25080, ISPF, AT1G06640, AT5G16210, PGIP1, AT3G01142, GAF1, AT5G40540, BGLU15, EXPA16, AT4G10940, AT5G08540, SPS2F, AT1G79290, CYP707A4, AT2G27630, CHLI1, ZFP10, RABA1b, AT1G29540,
PRMT3, CDC48C, AT2G15980, BIO1, PBC2, AT2G43700, AT4G25390, AT1G32260, ZWI, AT2G26355, AT3G27640, AT5G41940, AT1G19190, AT1G12470, AT5G46630, AT4G01400, AT5G60250, AT3G19440, AT1G52342, STV1, AT2G33690, TRM15, AT1G26490, AT1G23660, CYP716A2,
AT5G65880, AT4G01865, AT3G17130, AT5G20670, SVL4, AT2G41800, CEL2, ER, AT5G08720, AT4G15010, AT4G02040, AT3G17720, AT5G51770, RLP33, AT3G16710, AT4G24820, AT1G49500, YUC8, SNRK2.5, AT3G12260, AT4G33625, AT1G16850, GH9B5, AT4G33370, AT3G49230,
TRP1, ACD32.1, AT-P4H-1, AT3G50790, AT3G60730, AT1G68770, AT1G15540, AT3G22850, TOP3A, AT2G42270, AT4G00342, C4H, AT5G14890, AT4G07965, AT1G67590, ChiC, AT1G32250, AT4G17180, AT3G45050, AT2G47350, PRA1.B2, AFP2, AT1G52790, AT2G02730, AT4G04760,
HAL3A, WDR55, BIGYIN, RRP4, AMT1;1, VPS20.1, BT3, MPK3, NMNAT, ACI1, AT2G27570, MEE23, SRF8, MDP40, AT3G01572, SGT, AT5G39730, AT4G01985, CLC-D, GOS12, ZIP5, AT2G28090, ZFP2, AT1G04910, AT4G16140,
AT4G16490, AT1G29270, MCM9, AT1G80130, AT1G62970, RABA2D, PSAD-2, AT1G54460, AT1G16680, AT2G18193, DIN11, AT3G27865, OZS1, AT1G01920, AT1G77600, AT1G79540, CDF3, LCR68, QWRF9, MBD9, SRO3, EXO70H3, AT3G58630, PANK2, AT5G01380,
AT1G53400, VHA-A3, AT1G69080, ERF3, GBF3, AT4G15520, AT4G13860, NAC050, AT1G53542, AT1G08270, ATHXK4, MAP2A, AT1G47530, ACYB-2, CRK42, AT1G75340, AT1G63240, AT5G24450, WRKY25, MOL1, AT3G17400, SLP1, AT2G26840, GAMMA-ADAPTIN 1, AT1G77340,
HVA22H, AT3G24640, AT5G13920, AT3G13700, SRS7, CPK15, RBL, AT5G10070, AT1G58120, AT3G58980, AT5G09960, AT2G38365, AT1G76800, AT1G20110, AT4G34760, UMAMIT26, AT3G54940, AT5G23360, AT5G53080, AT4G24790, PHB3, AT2G01990, PAP23, AT3G23160, PIP1;4,
TLP-3, AT1G77750, AT2G34380, AT5G06980, PI-4KBETA2, AT4G14290, AT3G23750, AT2G05510, AT1G04945, AT4G13615, AT3G45245, AT3G26610, AT1G07270, AT1G65020, ABCI18, TAPX, emb1692, AT1G47497, ATA20, ATS9, S1P, AKINBETA1, SAP10, AT4G28200, SEN2,
AT5G61412, OEP7, AT1G12230, COPT3, AT1G11390, AT1G75295, AT3G15520, AT2G43445, EMB2758, AT2G39870, AT5G02090, AT5G47660, AT3G03890, PIRL9, SK20, AT2G25460, AT1G24510, COL3, NRP1, AT1G23600, AT5G09210, AT1G79170, AT1G53780, AT5G44230, AT1G15530,
PDE331, AT3G42148, AT4G39820, PUB9, SDH6, PARC6, AT4G29310, AT1G54500, AT1G24350, AT3G01520, EBS3, AT2G20360, AT5G09976, AT4G36105, AT1G19680, GolS2, AT4G30830, AT1G07020, AT1G60200, AT2G14860, CRR28, AT1G75210, AT5G64640, SWI3B, RAD4,
NTRB, AT1G71350, SOS2, AT1G03730, AT3G48020, RECQL2, AT3G25805, BGAL3, MFP1, AT5G66810, NTT, AT3G06470, AT3G02420, AK-LYS1, AT3G57580, AT1G51720, AT1G73320, AT4G09830, AT4G13220, HCF152, AT1G80060, AT3G53890, AT3G17080, AT3G09540, PREP2,
AT3G61310, XID, AT1G77880, CESA5, AT3G20460, cycp3;1, AT5G26680, AT3G44428, UNE9, AT4G34180, MAGO, AT1G06880, AT3G18260, RPL3B, AT4G38552, AT3G59340, AT1G71370, DL1C, ROC5, AT3G31051, RWA2, AT3G09490, AT1G15150, GH9B18, AT1G66870,
MAPKKK14, GTE7, AVA-P2, AT3G25400, AT3G13226, AT3G30460, AT3G02645, BPM1, AT3G22100, AT1G56270, AT1G73570, AT2G31560, AT5G62510, AT5G58740, HAC5, AT1G63080, CSI1, AT1G48840, AT2G19410, AT4G18680, AT3G62000, AT5G46030, AT1G11110, MAP1D, AT4G16215,
AT4G16748, AT5G65120, EMB1895, AT3G12470, AT1G80930, AT4G02655, AGL23, AT5G07770, AT5G22180, AT1G06330, PHT1;8, AT1G23560, AT1G29530, ENODL2, AT1G15140, AT3G53170, HST, ATN1, AT4G21820, AT1G66360, WVD2, CHX16, AT3G53140, AT5G07140, AT5G47090,
AT2G01021, APE1, FEI2, AT3G05990, GDU6, AT2G04940, AT2G01220, ELIP2, GSTF6, AT1G51130, AT4G30825, AT1G71430, AT5G53590, AT2G16750, AT3G50835, DER2.1, GulLO3, AT5G21020, AT2G44800, AT5G56160, AT4G01330, AT3G18360, ZFP8, AT4G16650, AT1G22980,
MAPR2, ADK1, AT3G14480, BETA-UP, AT5G62290, AT5G63900, AT5G10080, AT1G52325, AT5G01881, AT3G57810, PPH, AT2G20723, GolS6, AT5G02870, AT1G18460, AT5G61170, VPS46.2, CSLD1, AT4G35725, AT4G22760, CAT6, XLG2, AT5G61610, PAR1, AGP17,
SRS2, AT5G66150, AT5G35640, AT3G57480, AT5G39470, SLOMO, AT2G17860, MYB3R-3, AT3G61540, AT3G07000, NP3, AT5G49945, LSF1, ISPD, STN7, AT4G02820, AT1G21050, PRA1.G1, CSLG1, AT3G28230, AT1G77940, ERD3, GONST2, AT1G24320, AT1G71490,
AT5G42060, AT1G63230, GC2, AT3G01760, PWD, AT5G23700, AT1G75710, AT4G06534, MKK5, GLX2-1, AT3G56420, TAF15b, CSY3, MIR169f, AT2G47530, AT1G29030, AT1G19690, SBP3, AT3G63360, AT3G09405, AT5G15190, AT1G30800, UBL5, SDH2-1, AT3G14820,
RHA3B, MEF9, AT3G12502, AT5G59945, MEE31, AT1G12890, AT3G18170, AT5G09310, AT2G16660, AT2G45620, APK3, AT2G38010, BAG2, CSTF77, AT1G76740, ACR7, UCC3, AT5G14680, AT4G36945, AT1G27710, AT5G65290, CLPP6, AT2G37240, SPPL3, AT3G42150,
AT2G01008, EMB2788, AT3G03500, AT1G48830, AT3G21660, AT2G37310, AT4G33070, AT3G29170, CSLG3, AT3G21950, AT4G01000, AT5G01200, AT2G29654, AT5G62900, AT2G42110, AT1G11765, EYE, AT5G53720, AT1G69430, AT5G23535, AT4G28405, 4CL8, AT1G48750, AT5G05180, AT2G38350,
AT5G50970, AT3G22260, AT1G27000, AT2G42480, CSLD6, GRF10, AT3G42660, AT4G08868, AT5G45410, AT1G76110, PIPK11, BGLU8, ERF5, AT1G09995, TOR1, CYP705A18, AT1G79190, CKX3, AT1G66890, CPSF73-II, MBF1C, CRF7, ACBP5, AT4G38150, AT2G27390,
G4, AT2G44290, HCF107, AT1G73970, AT5G11980, AT3G13882, AT5G52550, AT4G19670, AT2G39860, AT1G27200, AT1G67470, AT5G42120, AT5G59970, PFD5, PYL7, AT4G34272, ZEU1, AT1G19400, RABH1d, AT1G43666, AT5G60820, AT5G39370, PDCB1, AT1G26500, AT3G26110,
AACT1, WRKY75, AT3G54085, AT5G14990, AT5G02060, AT3G11505, MIR169l, AT5G62340, AT2G22795, AT5G05790, WRKY58, SOS5, TRM13, HCD1, AT5G42860, ENODL19, AT2G23348, KEA4, AT1G77270, AT2G34100, AT4G21460, OSH1, AT1G53635, AT4G12735, AT1G01305,
AT1G55820, AT3G45638, AT3G06440, WRKY35, TET3, AT1G11930, AT5G24010, AT5G40670, PHOS32, AT5G15510, PHYD, AT5G11225, AT1G20967, AT3G56120, SCL28, AT5G03430, AT2G04190, SOL1, AT2G35410, AT1G16520, ATL43, AT3G50230, AT1G14686, AT4G31830, AT1G16445,
XXT4, GGPS6, AT1G20720, AT1G65950, AT2G47850, FHIT, AT5G52820, AT1G03220, OTP43, SRF1, AT1G53633, TET14, AT3G51220, EML3, AT2G45434, SLK1, UBC13, AT4G15120, AT2G24545, NOV, AT4G30650, PIN5, AT4G13590, APO4, AT1G72810,
AT5G01320, AT5G44710, QUA1, AT5G17100, SPDS3, AT3G23660, AT2G05995, AT1G73655, AT3G13780, AT2G32220, AT3G14560, AT1G55880, HVA22E, AT3G26080, AT1G05562, HUA2, AT1G02370, AT4G21890, AT4G16510, RPS15, AT5G08630, AT2G37980, AT3G60805, ATXR2, AT3G02640,
MYC2, AT1G10657, AT4G38940, RPA, AT5G14370, AT1G77122, AT3G18535, AT1G74240, MYB87, AT5G03830, AT1G47670, LIL3:1, AT5G17500, AT3G04140, emb1473, AT1G23610, AT5G47830, bHLH38, AT3G18870, AT1G55890, ATG8C, AT5G01175, GAUT9, AT1G27480, LCR58,
AT3G25640, CBL, SYP61, AT2G31990, AT2G36130, AT1G53039, ERD14, PDE135, STL2P, AT4G19150, OHP2, AAP2, AT4G36808, AT4G34412, AT3G11285, AT5G62130, AT1G79570, AT4G32342, AT3G61300, LHCB2.3, DABB1, AT1G74370, BCA5, MPPBETA, AT5G42895,
AT4G33060, AT3G10439, AT5G50880, AT3G02290, AT5G44850, AT3G03350, AT4G03460, ABCI17, MIR169k, AT3G29300, AT3G03580, AT1G27470, BGLU10, OSM34, CIPK18, ACA4, AT1G80470, AT5G06165, AT4G14300, MCT2, PnsL2, AT3G57340, PDIL1-5, ASA2, AT3G03870,
RS31a, AT5G64090, AT4G29000, AT2G45685, PHB4, AT5G45360, AT5G02615, AT3G15200, GSA2, TGA1, AT5G51950, AT5G64220, RPSAb, AT5G09445, AT1G78450, NDL2, APC4, AT1G52510, AT3G60480, AT5G49110, EXPA13, AT1G33265, AT2G41312, AT5G57510, AT4G39345,
AT3G15630, WUS, AT2G39540, AT2G14045, AT3G06270, MCM2, AT2G35050, AT5G65850, AT3G19340, VEP1, AT1G01940, AT1G02710, AT5G35460, MEE32, AT4G25707, AT5G16860, HSK, AT4G20420, ENODL17, AGL24, AT4G29480, AT2G31725, sks17, LSM8, APK1A,
AT3G13680, AT3G44950, AT2G28600, AT4G33180, ABCI15, GAD2, AT5G65205, AT2G48080, PFK7, ALC, AT3G14250, AT1G03620, AT1G78230, AT3G44798, DDB2, GLX1, AT3G05670, AT2G16800, EIP9, AT1G79600, AT1G77420, AT3G28430, AT3G03410, AT3G03290, AT4G23840,
AT5G35830, AAE1, AT4G12005, GLR2.2, AT1G09280, AT1G70350, AT3G45965, AT3G15585, NCED6, AT3G16990, AT1G58590, AT1G19460, AT1G21680, AT3G24068, VMA10, AT1G76840, RAD23C, AT3G02710, AT3G18680, AT-IE, AT4G17760, AT3G27610, AT4G13730, GAUT11, AT5G26180,
CLE14, AT1G31175, FSD3, AT1G56080, AT1G69480, RUP2, AT5G55505, AT5G11000, DGK1, FEI1, AT5G37480, EMB2730, AT4G30097, AT1G10770, AT2G32315, ROC3, AFH1, GRP20, ATE1, AT4G28460, AT1G55546, ZIP2, AT3G04160, PGM, AT1G69900,
MRLK, AT3G03852, AT5G58990, AT5G63010, CCP2, AT1G54890, AT3G06970, RDM4, ARF10, AT2G40780, GLT1, AT1G10865, AT1G10747, AT1G75460, AT2G31585, AT1G11572, LTI30, CYCT1;3, TRM21, RECQ4A, AT2G46915, HVA22K, AT5G22490, AT3G01860, AT4G02250,
HSP70, AT1G27090, AT5G42825, GATA16, AT3G03280, AT1G28570, AT4G29735, AT5G40830, AT3G06035, AT1G28140, AT1G70050, AT1G52220, AT1G32020, PK1, CRR3, AT3G07090, EC1.4, AT3G10986, UBP25, AT1G74070, 3xHMG-box1, AT3G52561, AT2G22280, AT1G13820, AT2G34360,
AT4G06744, NET2C, AT3G06630, PPT1, AT4G12065, AT1G12064, AT2G20784, NUP1, PMAT1, AT5G59130, AT5G62400, AT1G75000, SNF7.1, AT5G13830, CRK31, AT2G21190, AT3G01830, NAC2, EX1, AT2G43235, AT3G17675, PRP39, AT1G61575, AT5G17795, HDG11,
CPK16, TROL, SELT, ENODL16, AT4G24204, AT3G18670, AT1G80630, BET10, CYP709B2, AT1G22700, AT1G36050, AT5G46730, PLS, PYD4, AT4G25225, SULTR1;3, BZO2H3, AT1G48160, LINC2, LCAT3, AT3G61750, AT1G80380, A/N-InvA, RAB1C, AT5G10130,
iqd15, AT5G54067, AT4G39810, PAB8, PSB27, AT5G08400, AT5G54720, ATRER1C1, AT1G68350, AT1G75670, EDA30, AT4G19720, CRF9, AT5G62930, SUC7, PDCB5, BHLH100, H2AXA, AT3G27416, AT5G10990, NOXY2, TAP38, GSA1, AT4G39952, AT4G02840

Regulon: AT4G16750 binding targets
Family: AP2EREBP
Product: Integrase-type DNA-binding superfamily protein
GEO sample: GSM1925044
